# negative regulation of mitotic metaphase/anaphase transition

Organism: Schizosaccharomyces pombe
Source: Gene Ontology annotations
Aspect: biological process
Evidence codes: IMP mutant phenotype; IPI physical interaction

Any process that stops, prevents, or reduces the frequency, rate or extent of the cell cycle process in which a cell progresses from metaphase to anaphase during mitosis, triggered by the activation of the anaphase promoting complex by Cdc20/Sleepy homolog which results in the degradation of Securin.

Genes annotated directly (3):
- mad2 (mitotic spindle checkpoint protein Mad2): involved in, IPI with cut20 PMID:18556659
- mad3 (mitotic spindle checkpoint protein Mad3): involved in, IPI with cut20 PMID:18556659
- skp1 (SCF ubiquitin ligase complex subunit Skp1): involved in, IMP PMID:15147872

Further genes annotated to more specific terms (10):
- ark1 (aurora kinase)
- bub1 (protein kinase Bub1)
- bub3 (mitotic spindle checkpoint WD repeat protein Bub3)
- dma1 (mitotic spindle checkpoint ubiquitin ligase Dma1)
- hhp2 (serine/threonine protein kinase (CK1 family) Hhp2)
- mad1 (mitotic spindle checkpoint protein Mad1)
- mph1 (dual-specificity protein kinase Mph1)
- slp1 (ubiquitin ligase Slp1)
- spc7 (outer kinetochore KNL network protein, KNL-1 family member, blinkin, Spc7)
- SPOM_SPAC6B12.13 (protein phosphatase inhibitor)

Identifier: GO:0045841
Synonyms: down regulation of mitotic metaphase/anaphase transition; down-regulation of mitotic metaphase/anaphase transition; downregulation of mitotic metaphase/anaphase transition
Parent terms: is a regulation of mitotic metaphase/anaphase transition; is a negative regulation of mitotic nuclear division; is a negative regulation of mitotic cell cycle phase transition; is a negative regulation of metaphase/anaphase transition of cell cycle; is a negative regulation of mitotic sister chromatid separation
Regulates: negatively regulates metaphase/anaphase transition of mitotic cell cycle
Child terms with annotated genes: mitotic spindle assembly checkpoint signaling (12)
